O-glycosylation of TSR domain-containing proteins
Homo sapiens, Harmonizome dataset Reactome Pathways 2024

Link: https://reactome.org/PathwayBrowser/#/R-HSA-5173214
Set type: pathway
Association: protein-pathway associations from curated pathways
Measurement: association by literature curation

Genes (38):
- ADAMTS1 (ADAM metallopeptidase with thrombospondin type 1 motif 1)
- ADAMTS10 (ADAM metallopeptidase with thrombospondin type 1 motif 10)
- ADAMTS12 (ADAM metallopeptidase with thrombospondin type 1 motif 12)
- ADAMTS13 (ADAM metallopeptidase with thrombospondin type 1 motif 13)
- ADAMTS14 (ADAM metallopeptidase with thrombospondin type 1 motif 14)
- ADAMTS15 (ADAM metallopeptidase with thrombospondin type 1 motif 15)
- ADAMTS16 (ADAM metallopeptidase with thrombospondin type 1 motif 16)
- ADAMTS17 (ADAM metallopeptidase with thrombospondin type 1 motif 17)
- ADAMTS18 (ADAM metallopeptidase with thrombospondin type 1 motif 18)
- ADAMTS19 (ADAM metallopeptidase with thrombospondin type 1 motif 19)
- ADAMTS2 (ADAM metallopeptidase with thrombospondin type 1 motif 2)
- ADAMTS20 (ADAM metallopeptidase with thrombospondin type 1 motif 20)
- ADAMTS3 (ADAM metallopeptidase with thrombospondin type 1 motif 3)
- ADAMTS4 (ADAM metallopeptidase with thrombospondin type 1 motif 4)
- ADAMTS5 (ADAM metallopeptidase with thrombospondin type 1 motif 5)
- ADAMTS6 (ADAM metallopeptidase with thrombospondin type 1 motif 6)
- ADAMTS7 (ADAM metallopeptidase with thrombospondin type 1 motif 7)
- ADAMTS8 (ADAM metallopeptidase with thrombospondin type 1 motif 8)
- ADAMTS9 (ADAM metallopeptidase with thrombospondin type 1 motif 9)
- ADAMTSL1 (ADAMTS like 1)
- ADAMTSL2 (ADAMTS like 2)
- ADAMTSL3 (ADAMTS like 3)
- ADAMTSL4 (ADAMTS like 4)
- ADAMTSL5 (ADAMTS like 5)
- B3GLCT (beta 3-glucosyltransferase)
- CFP (complement factor properdin)
- POFUT2 (protein O-fucosyltransferase 2)
- SBSPON (somatomedin B and thrombospondin type 1 domain containing)
- SEMA5A (semaphorin 5A)
- SEMA5B (semaphorin 5B)
- SPON1 (spondin 1)
- SPON2 (spondin 2)
- THBS1 (thrombospondin 1)
- THBS2 (thrombospondin 2)
- THSD1 (thrombospondin type 1 domain containing 1)
- THSD4 (thrombospondin type 1 domain containing 4)
- THSD7A (thrombospondin type 1 domain containing 7A)
- THSD7B (thrombospondin type 1 domain containing 7B)
